# mc2V

Organism: Caenorhabditis elegans
Source: WormBase anatomy annotations

Pharyngeal marginal cell

Genes expressed here (1):
- glna-1 (glutaminase): WBPaper00005281

Genes expressed here: enriched, WBPaper00061340 (299):
aat-1, acs-22, agr-1, ajm-1, atn-1, B0302.5, best-9, bli-4, C01G10.5, C05A9.2, C06B8.7, C10B5.3, C10G8.8, C14B9.2, C30A5.4, C34B2.11, C35A11.2, C36A4.11, C36H8.1, C38H2.3, C44C1.6, C45B11.6, C49F8.1, C53B7.3, C53C11.5,
C54E4.4, cdh-5, cdh-8, ceh-2, ceh-53, cest-17, cest-25, cest-35.1, cgr-1, cgt-1, chtb-1, chts-1, cip-2A, cld-9, clec-87, clec-91, col-85, crb-3, crld-1, crp-1, ctg-2, cyp-25A3, cyp-33A1, cyp-33C5, cyp-33E2,
D1053.4, D2005.6, dao-6, ddr-2, decr-1.2, dep-1, dhc-1, dhs-25, dnj-27, dsl-7, dve-1, dyci-1, EEED8.2, egl-26, elo-6, elo-9, enpl-1, eps-8, ergi-1, ethe-1, exp-2, F01F1.15, F07C3.9, F09B12.7, F09E10.6,
F11E6.8, F14B4.1, F17A9.4, F20A1.4, F22E5.21, F23D12.10, F26E4.7, F26F2.8, F28B4.4, F28F5.4, F28F5.6, F28H1.4, F30H5.3, F31E3.12, F35H10.10, F43C11.10, F43G6.16, F47G9.4, F49E10.2, F52E4.5, F52F10.2, F53B3.3, F54C8.7, F54E2.2, F54H12.7,
F54H12.8, F55D12.2, F55G1.1, F56A8.9, F56C9.8, F56D2.3, F57B1.6, F58D5.2, F59B10.3, fat-5, faxc-1, faxc-2, fbxc-38, feh-1, fkh-6, frm-2, gadr-3, gck-1, gcs-1, gei-1, gldi-7, gln-3, glp-1, gly-2, gpa-4,
gst-3, H14N18.4, hgap-2, hsp-16.2, hsp-17, hsp-3, hum-2, hyl-1, ifa-1, ifb-1, ife-5, igcm-1, ina-1, inx-10, inx-6, irld-8, K01C8.2, K04G2.12, K06A4.7, K07A1.10, K07A12.8, K10D11.7, K10D3.4, K10H10.12, K11G12.6,
K11H12.5, kal-1, kin-14, kin-33, kin-36, lam-3, let-522, lgc-11, lgc-27, lhfp-4, lron-1, lron-8, mxt-1, nas-33, ncam-1, nep-16, nfki-1, nhr-104, nhr-107, nhr-129, nhr-130, nhr-131, nhr-133, nhr-136, nhr-179,
nhr-182, nhr-206, nhr-21, nhr-212, nhr-225, nhr-35, nhr-44, nhr-56, nhr-58, nhr-66, nhr-7, nmgp-1, nspg-5, nssp-25, oig-3, par-3, pax-1, pdi-6, peb-1, pes-4, pha-2, pha-4, phg-1, pitr-3, plpr-1,
pqn-73, pqn-89, prkl-1, prmn-1, prx-19, ptr-19, ptrn-1, R02F11.1, R05D7.3, R09D1.12, R09E10.5, ret-1, rfk-1, rig-3, sec-16A.1, sec-61.A, sel-15, slc-17.8, smg-6, smoc-1, sph-1, spin-2, sptl-2, srb-16, src-2,
srlf-35, srz-83, sssh-1, str-173, sulp-3, sup-37, syx-2, T02E9.5, T03F7.7, T06C12.12, T07C4.3, T09B4.4, T10E9.4, T12G3.4, T16G12.8, T20F5.4, T21D12.7, T24D8.6, T25B2.1, T27F7.12, T28C6.8, tag-272, tag-96, tbx-2, tig-2,
tmem-218, tmyb-1, tnc-2, tns-1, trhr-1, tsp-16, ttx-1, txt-12, ugt-11, ugt-57, unc-112, vpat-1, vps-45, W01D2.6, W03F8.6, W04E12.9, W06F12.2, W10C8.4, W10C8.6, Y17G9A.4, Y19D10B.6, Y23B4A.1, Y37D8A.16, Y38H6C.20, Y41D4B.14,
Y43E12A.2, Y50E8A.5, Y59C2A.2, Y61A9LA.7, Y65A5A.1, Y65B4A.2, Y66D12A.24, Y67D8C.9, Y70C5C.1, Y73B6A.3, Y73F4A.2, yap-1, zig-4, ZK131.11, ZK262.2, ZK265.7, ZK287.4, ZK512.1, ZK622.4, ZK836.3, ZK899.2, ZK899.3, zmp-2, ztf-16

Identifier: WBbt:0004296
Parent terms: is a mc2
